Organism: Homo sapiens
Source: Probes & Drugs

Targets (7):
- LMNA (lamin A/C): biochemical pActivity 4.45
- PTGS2 (prostaglandin-endoperoxide synthase 2): cellular pActivity 5.21
- ALDH1A1 (aldehyde dehydrogenase 1 family member A1): biochemical pActivity 5.0
- MAPT (microtubule associated protein tau): biochemical pActivity 4.55
- RORC (RAR related orphan receptor C): biochemical pActivity 5.08
- FTL (ferritin light chain): biochemical pActivity 4.4
- TGR: biochemical pActivity 4.45

Compound: PD180485
